# MP_INCREASED_CIRCULATING_ALKALINE_PHOSPHATASE_LEVEL

Organism: Mus musculus
Source: MSigDB 2026.2.Mm, Mammalian Phenotype Ontology

elevated concentration in the blood of the enzyme which hydrolyzes orthophosphoric monoesters

Members (551):
Ube3c Tlk1 Cdkl4 Cdca8 Inmt Gse1 Enkur Tmem127 Cdkn3 Zbtb20 Mpig6b Ptp4a1 Tnks Tafa4 Krt87 Mtmr3 Epg5 Cidea Usp53 Rogdi Elovl5 Zfp961 Cecr2 Rbmx Zfp281
Ppp2r3a Phex Ell2 Atp13a3 Zfp423 Syncrip Me1 Fgf14 Galnt18 Phkb Dtx4 Wsb2 Snx15 Vax1 Gprasp2 Pla2g5 Rdx Bcs1l Ank Retreg3 Loxl4 Cyp27b1 Ano5 Alb Sod2
Bbs5 Ric1 Gnb4 Ankrd28 Asf1a Plekhf2 Nck1 Naa10 Aopep Wdr45 Sox18 Zfp644 Trex1 Brip1 Tmem203 Dnajc17 1700034E13Rik Ptpn23 Uchl1 Nxn Odaph Cep43 Atp11c Taok2 Gpr87
Topors Dbil5 Eif4g2 Amacr Dpp9 Kmt2b Kif13b Prkab1 Xrcc5 Trappc10 Kptn Rxfp2 Tuba1c Leprotl1 Fads1 Chn1 Tmem106b Col9a2 Mgrn1 Camsap3 Ccnd2 Sh3pxd2a Edc3 Timm8a1 Sox4
Fhl1 Syt17 Dnai3 Pcsk9 Gstm5 Gm45799 Baat Enpp1 Postn Tcf20 Bzw2 Ipp Zzef1 Mir122 Galk2 Ptgis Rbms1 Xdh Lrrc8d Cog6 Wdr47 Pitpna Col1a2 Golph3 Dipk1a
Hdac10 Fcgbp Ttc28 Slc44a3 Hacl1 Wars1 Slc25a4 Lclat1 Apoc4 Tnfaip1 Kif3c Slc10a1 Mmp13 Nfe2l2 Gsk3a Tent4a Clpp Herc1 Pax4 Cdc37 Tbc1d22a Gpld1 1500009L16Rik Hpse2 Smarcal1
Slc8a3 Rrad Atp6v1b2 Scg5 Cpe Nlk Akap9 Agap1 Fnbp1 Map3k7 Dmp1 Zmym2 Pkp4 Chd9 Ap2a2 Klc3 Fhip2a Mmaa Slc39a5 Lsm1 Nop10 Sgsh Daam2 Afap1l2 Cyp2c23
Phc3 Tmem131 Gck Ccnt1 Mindy1 Prkcz Sgta Smim8 Stx16 Dlx3 Rab4b Mmd Abcg5 Tmem218 Tgds Gimap6 Lmtk2 Ap4m1 Adar Katnal2 Vdr Trpc1 Nrn1l Abcb4 Anapc1
Fbf1 Lcp1 Nsd3 Gprc5c Tbc1d16 Atp6v1h Mta3 Rab3ip Elovl6 Gas6 Ubqln4 Atg4b Npr3 Npy5r Foxj3 Satb2 Gatad2b Pygm Cth Zfp513 Asxl1 Ppargc1a Mrap2 Tnfrsf11b Ppp2r5c
Kcnma1 Tent5a Hdgfl2 Sgms1 Gbx1 Aspa Fam163a Pkig Bnip2 Abcd3 Khdrbs3 Rit1 Dym Suco Denr Pxk Baz2b Glrx3 Spryd3 Rfxank Tppp Tspoap1 Idua Pitpnc1 Cibar1
Lyplal1 Stimate Asgr1 Klhl3 Sorbs2 Jag1 Ankib1 Cdkn2aip Hdac7 Fbxl3 Ypel3 6430548M08Rik Fndc9 Antxr2 Pik3c2a Nherf2 Pla2g2e Dynll1 Ccdc50 Rsad2 Slc20a2 Hexb Cacna2d1 Sema4d Arvcf
Sik1 Lmna Irf3 C9orf72 Nfic Arrb2 Creb3l1 Irak2 Cnn1 Tbc1d20 Nacc2 Yae1d1 Larp6 Kcne1 Spink12 Clock Rspo1 Gad2 Pstpip2 Tbx3 Csnk2a2 Clcnka Sec14l1 Firrm Lss
Ydjc Stxbp5l Nucb2 Tmtc2 Tmod1 Clcn7 Jak1 Kif12 Lama4 Ccdc117 Bbs4 Abi3bp Abcc12 Depdc5 Entpd5 Rac1 Gtf2ird1 Wdr37 Ahcyl1 Eps8l2 Yif1a Rnf148 Hbs1l Arr3 Myo6
Rab5c 2700097O09Rik Aak1 Zfp664 Trip13 Dnm2 Cyp17a1 Ska2 Pmp22 Tram2 Nog Ift88 Lrba Bpnt1 Elk4 Pus10 Fbn2 Cystm1 Jarid2 Kiss1r Hgsnat Marchf6 Arv1 Aqp1 Nt5e
Rcn1 Mybbp1a Ncald Shroom2 Dtx3l Usp12 Hook3 Ociad2 Mcts1 Elk3 Sik3 Uaca Ap3s1 Zfp469 Spice1 Tmem248 Cdh11 Aqp3 Plekhm2 Acox1 Slc24a4 Dcun1d3 Cnot6l Gnptg Asxl2
Ocstamp Enc1 Mprip Marco Ostm1 Coro1c Pttg1ip Pgap4 Ewsr1 Gria1 Mysm1 Stx6 Msi2 Arhgef2 Slc34a1 Mettl24 Rora Cant1 Pip5k1c Tnip1 Acbd5 Dap3 Masp1 Fgf23 Mpg
Tmem237 Vsig4 Vti1a Itsn1 Zfp280d Adora2b Dicer1 Gemin4 Top2a Abcg8 Drc7 Thra Hpn Trpm7 Lrrc41 Scfd2 Arhgef4 Slx1b Abcb11 Alkbh8 Spin1 Aff3 Gbp7 Golga3 Utp4
Alk Slc5a5 Dgkk Ncam2 Hcar1 Tanc2 Pdcd6ip Cyb561 Pla2g7 Ccdc18 B4galnt2 Rab3gap2 Zfp266 Pou2af3 Tex261 Ctdsp1 Mocos Cnih2 Clcnkb Tcf7 Fam120a Sart1 Miga1 Cyb5b Nfkb1
Hsd17b1 Kctd1 Atp8b2 Endov Ppia Sez6l Eps15l1 Tox Dennd5b Uckl1 Hpca Ifi27l2a Naga Sec31a Asb7 Irgm1 Tmem240 Ctsk Bscl2 Cldn3 Glyctk Aldh1a3 Tmem129 Rbpms Jmjd4
Fam20c Cyp27a1 Pitx3 Dmd Slc12a1 Slc3a1 Hsp90aa1 Umod Lepr Kmt2d Gde1 Agl Elmod1 Abca17 Ap4e1 Bach2 Cyb5d1 Sp7 Egfem1 Atp8b1 Vps13c Dcaf15 Map7 Igfbp6 Cyp2c70
Usp20 Adcy6 Cdc42 Baz2a Hdac4 Kremen1 Ajuba Bcorl1 Rab3gap1 Ncoa1 Per2 Wac Rwdd1 Golt1a Slc16a2 Septin6 Pls3 Tpd52l1 Degs1 Glmp C3 Nr0b1 Aff2 Dnajb11 Mfsd1
Hoxa2 Mstn Mtss1 Mrpl3 Gja6 Slc51b Agpat1 Sox17 Dbn1 Slc5a11 Usp47 Nmt2 Bdkrb1 Arrdc5 Lrp1 Ctsa Zfp60 Mylip Mxd4 Usp30 Cmtm7 Chd7 Cyp7a1 Adprs Fech
Mast3

Exact source: MP:0002968
